Organism: Gallus gallus
Source: Gene Ontology annotations
Aspect: cellular component
Evidence codes: IEA electronic annotation; ISS sequence or structural similarity

Genes annotated directly (3):
- FAM234B (family with sequence similarity 234 member B): located in, ISS
- GLG1 (golgi glycoprotein 1): located in, ISS
- ZDHHC17 (zinc finger DHHC-type containing 17): is active in, IEA

GO term: postsynaptic Golgi apparatus
The network of the Golgi apparatus structures located within the postsynapse.
Identifier: GO:0150051
Parent terms: is a Golgi apparatus; part of postsynapse
